Organism: Rattus norvegicus
Source: Rat Genome Database disease ontology annotations
Evidence codes: ISO sequence orthology

Genes annotated directly (1):
- Spr: ISO from OMIM; ISO from ClinVar PMID:11443547; ISO from CTD PMID:25526675

Disease: sepiapterin reductase deficiency
A dystonia characterized by sustained muscle contractions with diurnal fluctuations, axial hypotonia, oculogyric crises, delays in motor and cognitive development and severe dopamine and serotonin deficiencies that has material basis in mutation in the SPR gene on chromosome 2p resulting in sepiapterin reductase deficiency.
Identifier: DOID:0111168
Synonyms: dopa-responsive dystonia due to sepiapterin reductase deficiency; DRD due to SRD; SPR deficiency; SRD
Parent terms: is a autosomal dominant disease; is a autosomal recessive disease; is a dystonia; is a inherited metabolic disorder; is a Psychomotor Disorders
